abnormal isoelectric focusing of serum transferrin
Homo sapiens, Harmonizome dataset HPO Gene-Disease Associations

Glycosylated transferrin concentrations can be measured in serum as a marker of N-linked glycosylation fidelity. In the traditional nomenclature for congenital disorders of glycosylation, absence of entire glycans was designated type I, and loss of one or more monosaccharides as type II. These terms are retained for historical reasons but for new annotations the precise glycosylation defect should be recorded. (Human Phenotype Ontology, HP_0003160)

Link: http://compbio.charite.de/hpoweb/showterm?id=HP:0003160
Set type: phenotype
Association: gene-phenotype associations by mapping disease genes to disease phenotypes
Measurement: association by data aggregation

Genes (20):
ALG3, DPAGT1, ATP6V0A2, COG6, DDOST, DPM1, SRD5A3, ALG6, MPI, PGM1, ALG13, MGAT2, PMM2, ALG1, COG5, DPM3, ALG11, COG1, RFT1, DOLK
